Gene set: MP_INCREASED_SACRAL_VERTEBRAE_NUMBER
Species: Mus musculus
Database: MSigDB 2026.2.Mm, Mammalian Phenotype Ontology
Description: increase of any or all of the bony segments of the spine located posterior to the lumbar vertebrae and anterior to the caudal vertebrae
Exact source: MP:0010101

Members (22):
Kat14, Kmt5b, Cpap, Prmt2, Spns2, Sgo1, Trmt10a, Ezh2, Efna1, Stx8, Prmt3, Gsk3a, Asxl1, Dusp4, Pex3, Arl4d, St18, Polr1e, Brdt, Dscc1, Usp42, Mta1
